Disease: Coronary Stenosis
Species: Homo sapiens
Database: DisGeNET, curated associations
UMLS: C0242231
Class: Disease or Syndrome

Associated genes (4):
- HRH2 (histamine receptor H2): score 0.30; CTD; 1 papers
- MYH7 (myosin heavy chain 7): score 0.30; CTD; 1 papers
- NPPA (natriuretic peptide A): score 0.30; CTD; 1 papers
- PRKCE (protein kinase C epsilon): score 0.30; CTD; 1 papers
